Organism: Homo sapiens
Source: Gene Ontology annotations
Aspect: biological process
Evidence codes: IMP mutant phenotype

Genes annotated directly (1):
- TTC8 (tetratricopeptide repeat domain 8): involved in, IMP PMID:14520415

Further genes annotated to more specific terms (1):
- IRX4 (iroquois homeobox 4)

GO term: establishment of anatomical structure orientation
The process that determines the orientation of an anatomical structure with reference to an axis.
Identifier: GO:0048560
Parent terms: is a axis specification; part of anatomical structure morphogenesis
Child terms with annotated genes: establishment of animal organ orientation (1)
